# response to multiple stressors variant

Organism: Caenorhabditis elegans
Source: WormBase phenotype annotations

Any variation in an animal's response to exposure to multiple stressors occuring simultaneously or during an overlapping temporal window compared to control.

Genes whose perturbation gives this phenotype (2):
- gcy-8 (Receptor-type guanylate cyclase gcy-8): (allele) WBPaper00031874
- skn-1 (BZIP domain-containing protein;Protein skinhead-1): (allele) WBPaper00049017

Identifier: WBPhenotype:0001830
Parent terms: is a organism environmental stimulus response variant
